Organism: Homo sapiens
Source: Harmonizome dataset GeneRIF Biological Term Annotations
Set type: biological term
Association: gene-biological term associations from literature-supported statements describing functions of genes
Measurement: association by literature curation

Genes (68):
ABCB1, ADRB2, ANKK1, ANPEP, APLN, ARF6, ARRB2, ATP2A2, BDNF, CACNA2D2, CANX, CCR5, CDKN1A, CDKN2A, CHRNA7, CNR1, COMT, CREB1, CSPG4, CTSK, CXCR1, CXCR2, CXCR4, CYP2D6, DNM1,
DRD1, DRD2, DRD4, EGF, EGFR, FLNA, GABARAPL1, GCH1, GNAI1, GPRASP1, GRIN3B, GRK2, HINT1, MAPK14, MME, NFKBIA, NTRK2, OGFR, OPCML, OPRD1, OPRK1, OPRL1, OPRM1, PARP1, PCBP1,
PDYN, PER3, PLD2, PNOC, POMC, PPP1R9B, REST, RGS20, S1PR3, SLC6A3, SLC6A4, SMG1, TLR2, TRPC5, TRPM3, TRPV1, TSC2, WLS

Set: opioid
